Organism: Homo sapiens
Source: ChEA3 tissue library, hematopoietic
Content: genes co-expressed with the factor in samples of this tissue

Co-expressed genes (300):
SSTR2, ADAMTS4, CA5A, RILPL1, TACC2, CCR4, NUGGC, TLCD2, ADAMTSL3, PLPP2, CYP4F11, SLC24A2, BCAS4, WTIP, WNT9B, ARHGAP8, SCRG1, AC110926.4, ERBB3, HAMP, DRAXIN, RP11-111M22.2, ZNF382, RIMS2, RPAP2,
USHBP1, TRIM73, BMPR1A, C15orf40, PCDHB1, DACT3, PROSER3, SCN3B, C5AR2, SH2D3A, TSPAN10, KIAA1328, NPFFR1, CACNA1A, ZNF793, CDKL5, MARVELD3, NKAP, ANKS4B, CFAP74, KCNJ6, ZBTB8B, CHST6, L2HGDH, ADGRF1,
CHST5, LRRC74B, TLCD3B, INSYN1, OTUD7B, ZNF716, DENND2C, SHISA9, MPLKIP, TRIM72, CAMK2B, TCF23, PLEKHD1, ST8SIA1, MOGAT3, OPHN1, XKR4, TMEM236, PDE4C, SLITRK2, FBXO48, HAP1, TMEM130, SLC14A2, SLC29A4,
ARPIN, SHH, TSLIG3C, RND1, ACOT11, RP11-286N22.8, ZNF506, SLC28A2, MPV17L, GTF2IRD1, RBM22P2, AKR1B15, SYNPO2L, SLC30A2, GJC1, TMEM78, C2orf92, OPRD1, MYH7B, PIGR, FARP1, SOX13, ZNF556, MDS2, MAST1,
MIPOL1, C3orf70, ZNF519, SPIRE2, ZNF843, FAM9C, SPATA17, KIR3DX1, ONECUT3, PRKN, LYPD5, CACNA1D, HCAR1, IGHVII-30-43, SLC1A6, XKR9, P2RX5-TAX1BP3, AP4S1, CCDC40, GGT6, CA6, INTU, PDE6A, PPP1R37, MOBP,
GHR, FAM227A, GLB1L3, ZNF483, SULT1B1, SRGAP3, ADAM29, ZNF554, CYP2B6, EMP2, AC009967.3, GTF2IRD2, SULT2A1, PLA2G4C, HFE, ATXN3, DNAL1, TMEM45A, CYP27C1, EFCAB12, LRTM1, PRR19, CYP3A5, ZNF383, RP11-628J14.1,
CCDC30, DBP, MAPT, SLC52A1, MINAR2, SHISAL2A, CPT1C, GREB1, MGAT4C, RNF157, C4orf36, DDX25, PLXDC1, FITM2, NR1I3, KCNH6, RGS9, KSR2, PLEKHA1, OPA3, TEX9, SYTL2, DSG3, AC073065.3, MYO15A,
HINFP, CYP3A43, HERC2P8, FBXL18, TNFRSF9, LGI1, SLC51A, HES2, RPLP0P2, SLC1A2, ZNF774, CAPS, SLC16A10, COLEC12, HELB, GPR157, PKD1L2, SLC60A2, REXO1L1P, SLC25A16, CFAP221, KCNJ5, HERC2P5, SCIN, TYRO3,
AAMDC, ZNF713, TFAP4, KCNE4, PCDHGA8, AC016712.1, HMGB1P39, A1BG, ZNF70, PCDHA4, RP4-667H12.4, CX3CL1, MTND4LP3, FER1L4, RP11-468N14.3, GNRHR2, RP11-80F22.16, ELOCP15, ELOCP8, RP1-202I21.3, RP11-564H18.1, TIPE3, KB-1980E6.2, STK31, WDPCP,
AC004386.3, RP1-209B9.2, OR9G2P, ASTN2, PRELP, MTND1P1, AC009947.2, CTB-147N14.7, AC010154.2, DOCK8-AS1, AP000351.4, RP11-726G23.8, RP11-144A16.4, RP11-790L1.3, OR5AQ1P, RP5-1193P9.2, FLJ42102, AC137527.2, CH17-223I5.7, OR5G1P, WBP1LP5, GU182354.3, CYP3A137P, CT47A6, IGHVII-62-1,
RP11-105L10.1, RP11-17E15.1, FXYD6P3, RP11-627K11.5, RP11-529J17.5, TSPY21P, AC087651.1, RP11-153F5.2, AC005042.1, AC006499.9, AC007322.5, AC008622.1, AC008641.1, AC011380.1, AC012363.1, AC016734.1, AC018902.1, AC022210.1, AC026449.1, AC055866.1, AC069499.1, AC073130.2, AC091304.1, AC098784.1, AC104581.1,
AC105009.1, AC126407.1, AL049872.1, AL138751.1, AL158839.1, AL356135.1, AP001888.1, CR759815.1, CR847794.1, CT476828.15, CT476828.7, CT476828.8, CTD-2031P19.4, GU182354.5, GU182358.3, HCG19P, IGHD1-1, IGHD1-14, IGHD1-20, IGHD1-26, IGHD1-7, IGHD1OR15-1A, IGHD1OR15-1B, IGHD2-21, IGHD4-11

Transcription factor: ZNF264 (zinc finger protein 264)
